Organism: Caenorhabditis elegans
Source: WormBase anatomy annotations

Genes expressed here (4):
- egl-18 (Putative transcription factor egl-18): WBPaper00004833
- elt-6 (Transcription factor elt-6): WBPaper00004833
- hcp-3 (Histone H3-like centromeric protein hcp-3): uncertain, WBPaper00005281
- ten-1 (EGF-like domain-containing protein;Teneurin-1;Tox-GHH domain-containing protein): WBPaper00025239

Genes expressed here: enriched, WBPaper00061340 (300):
aak-1, aat-8, acdh-2, acp-1, air-2, ani-1, anoh-2, aptf-2, atf-2, B0285.3, bath-38, ben-1, bmk-1, bub-1, bug-1, C01A2.1, C04G2.10, C09G4.4, C13A2.12, C14F11.7, C16C4.18, C36B1.14, C37H5.13, C40A11.6, C49F5.6,
C50F4.6, cank-26, cav-1, ccb-2, cdh-8, cdk-1, cdka-1, cdt-1, ced-3, ceh-27, ceh-44, ceh-48, ceh-62, ces-2, chaf-1, cki-1, cks-1, clec-1, cmt-1, coh-4, col-83, cpg-4, csc-1, ctf-8, cyb-1,
cyk-4, D2030.11, dbn-1, dcp-66, div-1, dma-1, dnj-28, dot-1.5, efl-3, efn-2, egl-1, egl-38, egl-46, enee-1, enu-3.6, eor-1, erh-2, F07A5.4, F13A7.14, F13E9.11, F15A4.2, F16C3.1, F23B12.4, F23C8.13, F26F12.3,
F26F4.8, F32E10.5, F38B7.3, F39B2.3, F45E4.6, F46C3.6, F46G11.4, F46H5.3, F47B10.4, F47G4.4, F48E3.6, F52B11.5, F52B5.7, F54D5.5, F54D5.9, F54E7.9, F58H1.5, fan-1, fax-1, fbxb-35, fbxb-37, fbxb-42, fbxb-43, fbxb-44, fbxb-63,
fbxb-77, fbxb-88, fbxb-93, flcn-1, frpr-19, fsn-1, fzy-1, gcna-1, gipc-1, gpa-9, gsox-1, H14E04.2, ham-1, hasp-1, hcp-1, hcp-4, hcp-6, hex-2, hil-2, hil-3, hil-7, hinf-1, his-24, his-72, hlh-10,
hlh-13, hlh-14, hlh-2, hlh-3, hmg-1.1, hmg-1.2, hrpa-1, hst-2, htz-1, hum-4, ify-1, imph-1, ins-13, inso-1, irx-1, K01A2.4, K01F9.2, K07C11.7, kbp-1, kbp-2, klp-19, knl-2, kola-3, kpc-1, lact-7,
lad-2, lelo-3, lem-3, lgc-43, lin-1, lin-11, lin-2, lin-35, lin-5, lipt-1, lron-3, lrp-2, M01B12.4, M03E7.2, M163.11, mab-20, madf-11, mcm-4, mdf-2, metl-9, mig-13, mis-12, mix-1, mnk-1, mnm-2,
mnr-1, mps-2, mrp-1, myrf-1, ndc-80, ngn-1, nish-1, nmtn-1, nop-1, npp-16, npp-26, npr-29, nsph-3.2, nyn-2, orc-1, orc-3, pafo-1, par-3, pcaf-1, pif-1, pis-1, plag-15, plin-1, plk-1, pmp-3,
pold-2, pop-1, pqn-59, pri-2, pup-2, R07E3.7, R166.3, rba-1, rfc-3, rgs-9, rig-1, rig-4, rig-5, riok-1, rnr-1, rod-1, rpn-11, rsa-1, rsa-2, sap-49, sax-7, sdz-10, sdz-30, set-14, sft-1,
sgo-1, sld-5, smc-5, smrn-1, smu-2, soem-1, sor-1, sorb-1, spch-1, spd-2, spdl-1, sqv-8, sto-4, swah-1, sws-1, swsn-2.2, swsn-9, syd-9, syg-2, sys-1, T04F8.9, T05B11.7, T08B1.4, T09B4.5, T09B9.1,
T21C9.6, T23G5.3, T26C12.3, T28B8.1, tbca-1, tbcb-1, tcl-2, tmed-13, top-2, tost-1, ttc-5, ttx-7, uev-1, ugt-50, ugt-6, unc-6, unc-62, unc-84, W04A8.1, W04A8.4, W10D9.1, wee-1.3, Y105C5B.20, Y17D7C.6, Y17G9B.2,
Y37E11AL.2, Y37E11AL.3, Y39B6A.43, Y42H9AR.4, Y44E3A.1, Y45G5AM.7, Y47A7.2, Y47G6A.31, Y50D4A.6, Y50E8A.5, Y51H4A.1, Y53F4B.9, Y54E10BL.3, Y54G9A.5, Y69A2AR.28, Y75B8A.18, zag-1, ZC21.10, zen-4, ZK1248.19, ZK287.1, ZK512.1, ZK973.11, zyg-1, zyg-9

Structure: ABprppaaaap
embryonic cell
Identifier: WBbt:0006283
Parent terms: is a embryonic cell
